Organism: Homo sapiens
Source: Harmonizome dataset JASPAR Predicted Human Transcription Factor Targets 2025
Set type: transcription factor
Association: target gene-transcription factor associations predicted using known transcription factor binding site motifs
Measurement: association by computational motif search

Genes (2500):
H3C7, GTPBP6, H4C15, SUN1, PROC, PRR20E, CT45A8, DUSP12, USP48, TSPY10, SCO2, KRTAP10-11, GRID1, H3C13, PRICKLE1, STK24, NOTCH2NLB, LY75-CD302, UBE3C, CHRNE, RGPD3, PYCR1, ARPC4-TTLL3, GALNT10, CLCN2,
C1QTNF5, SLC38A1, PGF, ATAD2B, BSX, IFITM5, FAM25G, GAS1, MRGPRE, BCL7C, PRR23C, TMEM271, GPRIN3, ARHGAP6, CT45A7, TMEM80, CHMP4B, LILRA6, CORIN, TTLL10, SRMS, IGFALS, H2AC11, CLUL1, SH2D3C,
CDC42EP5, SPAG8, SLIT3, TIRAP, AFAP1, PLPP7, PEMT, CPNE2, LRRC26, H1-0, SFTPA2, ADI1, ITGB7, SBK1, ZFPM1, UCMA, ITSN2, TTC34, CCL8, MRPL30, ST3GAL1, ADGRG1, CHD9, INHBB, TMSB15C,
NHLRC1, AJM1, TSTD1, TNFRSF6B, SCT, ZNF197, TRIP6, PADI6, GFUS, RORA, ITLN2, GTF3C2, CDHR2, HSPB7, ADCY8, DNAJC5, ANKRD23, MMACHC, LDHD, MPP3, SSX2IP, LAMA4, PRPH2, FJX1, PDE8B,
FAM110A, MINDY4, MZT2A, TNFRSF18, CSMD1, TNFSF9, SMAGP, OBSCN, GET4, KRTAP10-4, SPATA2L, C1QTNF6, TRIL, PNMA3, ZNF395, ZNF277, DOCK4, ADCY5, KRTAP5-7, ABCA5, TRPT1, CRB2, SLPI, TNFRSF4, RUVBL1,
PIK3R5, ACVR1C, PKP3, CNRIP1, CIMIP1, LGR4, DUSP28, SHFL, SCGB1C2, NCAPG2, CHID1, ZNF83, POLR1D, PKD1, XKR5, CRLF2, INPP5D, MAMDC4, KIF20B, SHISA9, LINGO1, FXYD6-FXYD2, DUSP13B, GRIP2, ATP6V0C,
CAMK2G, KAT6A, TMSB15B, KRTAP5-2, SLC6A4, CCDC92B, SOX11, TACR1, SLC25A23, MAGEA10, TUB, AAMDC, CDC34, UNC13D, SCRT1, TBX21, KLK6, ADAM12, NRAS, ACD, GABRQ, CLDND2, ZBED1, DHRSX, NPTX2,
DTD1, SOWAHD, B4GAT1, PRKCD, ASDURF, CRYGN, KLHL34, IRX6, ZMYM2, CTRB2, GPR75-ASB3, JMJD1C, CREB3L4, KRT16, NBPF10, TAS1R3, ALDH3B1, ANKRD39, TBX20, MIDEAS, ADCYAP1R1, CUTA, LDB2, CT45A10, SMIM29,
LRRC58, NECAB3, APOBEC3B, EVA1B, FZR1, CADPS, PRSS48, WARS2, CNKSR3, CHST5, TMEM215, LCAT, OR2V1, RPUSD1, NOVA2, ST8SIA6, COX19, UNC93B1, ABCB6, LONP1, APOB, PLCD3, MAP3K9, MAN1A1, AP2A2,
MRPS34, ABHD18, GNA12, AQP12B, HOMER2, HSPA6, MAP7, WDR53, SYNGR1, PDGFA, GOLT1A, SDC1, SYT7, ZNF792, PLEKHA6, CYREN, SLC7A6, ZNF443, TMEM132C, RBM24, MPZ, CERS1, PCYOX1L, COL4A4, MFHAS1,
SERPINF2, SCGB1D1, OR52B6, CENPX, ZNF763, ASTN1, HELZ2, ASTN2, DNMT3A, SLC34A1, THEM6, MTMR4, AURKAIP1, KANSL1, SLC30A1, DPCD, S100A14, PAX3, COL16A1, PDXK, RPS17, ANKRD16, SLC25A37, NANOS3, KCNIP2,
MRPS6, NPTXR, CCDC116, ZNF556, BHLHE40, PRELID1, SLC2A6, TELO2, TRPM7, DTNB, GUCA2B, NDRG4, CRISPLD2, GCSH, GPR31, ATOX1, PTGER3, PCBD2, ABLIM3, PLPPR3, ITGAE, KCNB2, KRT78, ADGRA1, PSAPL1,
ATG16L2, ACTG1, AMELY, MRPS26, GINS1, USP33, CYBC1, CYB5R3, MTA2, ECSCR, CAMKV, GLP2R, GSG1L2, SIX6, NCR2, CLEC14A, ERLN, PF4, RAB11FIP4, METAP1, USP6NL, UCKL1, PPM1L, MAP4K2, NXPH4,
DDC, CCDC183, TEX13C, TRPV4, CEMIP, MOGAT3, PRR23B, ETNK2, PTGES, GSAP, SLC24A4, IFNL3, EIF4G3, HOXA13, LRATD1, COX18, PTK7, FAM131B, RHBG, CFL2, GRK4, AP2S1, MAGED4, REM1, TBC1D3G,
DUT-AS1, PYGB, FBLN2, SH3PXD2B, RTN4RL1, LILRA2, CENPVL3, ACTL10, GAPDH, FBH1, CTXND1, GPT, MTMR9, GPNMB, FOXA3, DNAJC4, LCE3D, PNMA6A, NTN3, ARHGAP32, SLC6A19, EDRF1, GPR39, LRPPRC, GPR137C,
NOP14, AEBP1, PDZD7, SNAPC3, EXOSC6, APRT, ATP8A2, GPR135, C1QTNF12, SLC46A2, RPS6KA1, MGARP, MED14, SLC39A4, ZNF511-PRAP1, ANO9, CCDC9B, LLGL1, SH3BP1, GPR75, SLC26A5, INSM1, CDH22, SLC19A1, ITGA9,
KCNH2, ERI3, ZHX2, RNF217, LOC112694756, ABHD12, SLC45A4, INSYN2A, FANCC, TSPAN32, FUT6, HHEX, CABP2, GALNT18, PEBP4, ARMCX5-GPRASP2, ZSWIM6, RNF122, GALNT15, SRGAP1, CHRNA3, HS1BP3, ZNF511, GDF15, CDAN1,
GPR132, THSD7B, CADPS2, DHX58, PIANP, NUP153, OR2Y1, LCTL, DHRS13, OAS1, GATA5, WDR27, PKMYT1, ANKRD10, SLC22A31, DRD1, PCBD1, CLIC3, CGREF1, COMMD3-BMI1, GP1BB, ZNF32, SACK1C, TACR2, ANKRD52,
MAN2B1, WDR83, CCDC85B, PLIN1, NCBP2AS2, DPY30, SMIM10L2B, OSBP, PFN1, BET1L, CCDC112, LYNX1, ELP3, KRTAP5-11, MRLN, MRPL17, ATP2A3, H2BC4, PSG8, PAQR4, RPLP2, MTUS2, FHIP1A, HOMER1, EIF4A3,
SDF4, PCNX4, COX20, PPP1CC, LRFN5, GFI1, SLC6A9, KRTAP11-1, KLK9, UBXN2A, ZNHIT2, KRT31, VPS36, TGFA, E2F7, MAP4K5, RPL15, TXNDC16, SEC14L2, TBC1D3I, GJB3, CANX, CCDC163, MS4A7, MS4A14,
VDAC2, ZNRF3, ANKRD18B, RBMS3, FECH, C1QTNF2, CIMIP2B, C1QTNF1, TMEM171, NALF1, SH3TC1, RIC8A, PARP4, NDUFAB1, VPS37C, KCNH3, CGB7, ANKRD27, ELOVL1, FAM246A, ENTHD1, CCDC142, TBX15, MLLT3, NKX6-2,
RTKN2, NCAPD3, SEC31A, TBPL2, CCNA2, RTN1, ADRA1D, LZTS1, CHEK2, HSPA14, MSANTD7, S100A7A, KIAA0930, FAM174C, CALCA, LMNB2, PURA, ATP8B2, HERC3, TTC31, TWIST2, KRT26, AKIRIN2, NPPC, FLII,
COL4A3, PTPDC1, GSDMA, LMF2, PLCB3, IL12RB2, TMED7-TICAM2, PKN1, OLFM1, ZDHHC20, FREY1, DGKG, TCAF2, MARK2, MYO5B, OXCT1, CSF2, RAPGEF1, CFAP92, SALL1, TTR, CD79B, RHBDF2, RGS2, EPS8L1,
BEND7, FLYWCH2, SLC34A3, NPC1L1, TENM2, FRY, DOCK1, ADAMTS7, KCNK12, CDC42BPG, SOX18, IRS1, ELMO1, NAB2, TMEM179B, UBL4A, KITLG, NDRG3, WDR59, MRPS5, CDCA8, HGSNAT, FOXO6, SURF1, VEGFC,
PMFBP1, LRRC10, ADD2, ZG16B, SCGB3A1, MROH1, MATN1, CCNO, SYT10, UROD, CIMAP2, SFRP5, SAP130, KNDC1, NOTCH1, LRRC15, RUFY4, DHDDS, HSBP1L1, SH2D4A, KALRN, SLC22A23, CCNK, SETD3, FYB2,
DLGAP3, PLEKHG1, RPH3AL, ETNPPL, TMED3, CORO2A, INTS1, SEPTIN3, METRNL, PRPSAP1, H3-7, SLC18A3, KANK3, RDH10, QDPR, PTPRJ, SLC25A30, SMIM14, CIAO1, TMEM127, MPND, RAB3D, BPY2C, SEMA7A, CYP26A1,
ANKRD37, OBP2A, P2RY8, LHFPL6, VPS26C, APLN, PRDX5, HSPD1, TOR2A, POC1B-GALNT4, SIGLEC16, CEACAM5, PDCD1, TRAPPC14, IRX4, ANKFY1, CTAG1A, SLC48A1, STRA6, KRTAP13-3, SLC4A11, TGIF2-RAB5IF, PPP1R7, RNF103-CHMP3, REPS1,
COX4I2, NPY4R2, SLCO3A1, KCNQ1, ENTPD6, STAT3, BHLHE23, COPZ2, RAP1GAP, UBTF, NUBP2, RAB6B, LRRC14B, RNF170, TCAP, PWWP2B, PSMG3, ICMT, PARD6B, DDIT4L, RPL22, STX16, ADAMTS9, BCAT1, OSGIN1,
TMEM87B, LRFN1, COG5, RAB35, NPIPA8, TNNI3, NADK2, RNF112, INPPL1, FN1, CEMP1, TNFRSF14, DMRT1, CCNE2, CHIT1, SLCO4C1, SMARCE1, LOC390937, PM20D1, SRSF5, ATP1B3, RPL27, BRD7, MMP28, SIGLEC10,
TSPAN31, CCDC197, TSPOAP1, NID1, SBF1, POFUT2, SCYL3, SH3GL1, LY6H, RPS5, TSPYL1, ZBTB39, GLRX2, MTRF1L, KCNK13, TMEM229B, ACSBG1, HMCN2, TTF2, GPR179, RSF1, CTBP1, CNIH1, EVPL, SLC25A27,
MATR3, ABHD14A-ACY1, ZFR2, ZNF669, DIPK1C, STON2, ISG15, UBE2L6, GREP1, TMEM161A, RNF208, TUBB4B, GPR50, PSME1, SHISA6, KLHL2, PDE4C, TC2N, ANKRD44, COMMD2, TRIB1, MEGF6, ARHGAP30, DAB2IP, CHADL,
PRSS36, B3GAT1, PAGE3, LENG9, MAD1L1, FNDC4, NHSL1, DPY19L2, KMT2A, RNF224, S100A9, DEPDC5, ZNF229, MTIF3, GATAD1, CSGALNACT1, UPP2, FOXJ2, MANSC4, SPRN, SLC7A5, PAFAH1B1, LTF, EPHA10, OMP,
MADCAM1, SOX1, RAB5IF, CYFIP2, PRKD2, ATP2B3, DPP4, UBE2N, DNASE1L2, QARS1, FXYD1, TPTE2, TMPPE, LLGL2, YRDC, ATP8A1, SLC32A1, MEAF6, SUSD5, MUSK, KCNT1, MRPL37, TENT5A, ZNF512B, ASTL,
MRTFB, NECTIN4, LYSMD2, PPP2R3B, RAB12, MOSPD1, RAB24, ZMYND15, FAHD2A, GPR27, KIAA1614, ZNF747, SPATA17, LOXL3, CLDN3, ZNF703, LRRC23, MAPKAPK3, NRGN, PRR23A, MTMR10, ARHGAP45, MYO7A, MSLN, SMIM24,
PKM, NUP188, SOCS3, REEP3, FAM89A, VPS28, CACNA2D2, MAU2, CORO1B, UMODL1, CISH, LRP11, TLX1, KCNG4, RFC4, ECE1, NACAD, KAT6B, NPLOC4, SUGP2, FBXO33, GPBAR1, RBL1, CDH5, MYCBP,
TESPA1, RWDD3, TMEM150C, CAVIN1, NCBP2, BOLA2B, HHIPL1, GCC1, CPVL, FOXI1, SGPP2, ANGPT4, PNMA8B, TPPP, RALY, PITPNA, SLC4A7, TRIM65, TOX2, ANXA11, DNAJC25, DNAJC25-GNG10, SLC35F4, SLC30A8, PNRC1,
PRKCB, CAPN10, TPRG1L, ZBTB25, CST4, CBLN3, SNCA, KCNJ5, KISS1, PTOV1, ITPKB, DIPK2A, TMED8, SOWAHC, DSCAML1, IL2RB, PELI1, SLC29A2, CDK5, SDCCAG8, COL2A1, SOHLH1, AIFM2, WTIP, ONECUT3,
EPHA4, PLPP5, NOL7, SOS2, PITX1, FLOT2, KRT79, MYO18A, NDN, TSPAN16, PDE8A, SERPINE2, UBA7, INTS12, LZTR1, SH3D19, DNAAF3, B4GALNT4, MEMO1, PLAA, ARTN, DAGLA, RTP5, GNAI1, SH3BGRL,
ARMC6, SEMA4D, SEPSECS, ARC, GDNF, TBC1D9B, KLF10, PDSS1, USP32, FSTL4, DSCC1, SLC35H1, RGS9BP, PCDHA4, CPNE1, ADAMTS20, FGD3, FAF2, NIBAN3, PRAME, UFSP1, FZD8, CNFN, TARBP1, PEX10,
NBPF14, KCTD12, FBN3, KARS1, ENC1, LTB4R, CIDEB, COL9A2, OAF, RABIF, HSPB1, TSC22D1, MYH9, LGI3, SFTPC, COPS3, SRL, SBSPON, TEKT1, TBC1D24, DACT2, E2F1, GEMIN8, GCFC2, NDRG2,
PRDM12, MMAB, SNAP29, NCAPG, LYNX1-SLURP2, DDX17, CAPNS1, SLC22A17, PPP6C, TMEM54, TNRC6C, GPR139, DCTPP1, ZNFX1, LTB, HRCT1, POU2AF1, MPPED1, SELENON, GSG1L, PLEKHA7, KLHDC3, NKG7, CPEB1, TBL2,
ACBD4, AIRE, ALPP, PGAM4, TUBA1B, KIF3C, ARFRP1, ARID4B, THAP9, TUBG1, DDB2, MARCKSL1, CD248, GPR26, STRC, FBXW11, CRTAC1, CTBS, ZNF764, BIN1, SAXO3, MMS19, ALPG, UBTD1, SERPINB6,
SRFBP1, ANKRD34C, OCA2, FBXO41, TXNDC5, GPR155, KATNB1, KRTAP21-2, FOXA1, TLDC2, AP3B2, PIEZO1, MRPS24, POLGARF, IRF2BP2, CCDC106, IFFO1, BPIFB3, SPNS2, CTSD, SAMD5, ISM2, HLCS, PRR36, RELA,
HOXB8, PPAN-P2RY11, CHI3L2, NTHL1, CUEDC1, ZMYND19, MBD4, HS3ST6, REV1, GAL3ST3, SLC8A2, HIF3A, U2AF2, EEIG1, TMEM61, DDHD1, KDM6B, FOXF2, CCS, ATP6V0A2, LYPD2, TWF2, NGB, PHOX2A, DCP2,
GPR119, GRIK5, LMO1, ARHGEF19, PANK4, PLA2R1, ANO4, TGDS, LRRC24, MCOLN2, ZFYVE1, RHBDL3, OCIAD2, ZBED4, USP24, SLTM, ANGPTL2, PPM1K, TMC8, OPN1MW3, BTG3, MKX, ELF2, PCMTD1, FAM237A,
ULK2, INKA2, SORCS2, ERBB3, MICU2, TCF25, FNTA, MEOX2, KCNE3, WDR33, CROCC2, WFIKKN1, PDCD7, ZNF850, PDZD2, FBLN5, IQSEC3, BGN, LRIT2, PYROXD2, VSX2, RANBP1, LKAAEAR1, GNPAT, FSAF1,
HHATL, FAM9C, POU2F1, ART3, AKIRIN1, ENTPD2, HCN4, RASGRF1, SKIC2, ZNF425, ZNF398, MXD4, KCNA1, UBE2Z, ABCD3, GUCA1C, NTSR1, LPCAT4, ZHX1, ZP4, BRMS1L, OR13J1, MUSTN1, CEP104, MEN1,
CHRDL1, RASGEF1A, TMEM266, OLFM4, ENDOD1, TSSC4, ATP2A2, TREX1, TCEA2, PNO1, NECAB1, FRMPD1, STRA8, STMN1, AP1B1, ZKSCAN5, FCN3, TMEM203, NDOR1, WDFY4, PSMG1, COX8C, ALG12, CTTNBP2NL, WHAMM,
IZUMO1R, CEP131, NEUROG1, NOG, ANXA8L1, A4GALT, XAGE3, FGF9, ZNF385B, DGAT1, ACOT11, CCND1, PDE5A, SIRPB2, NXPH3, GDF6, RAP2B, LSMEM2, CALM1, TNNT1, HYAL2, MFAP4, UNC5B, AKAP8, EMCN,
PHLDA2, PTPMT1, TMEM229A, SFXN1, PRPF4, CDC26, PDHA1, SMARCB1, EFR3B, KRT75, CMTM3, AVPR2, INMT, PHF13, PHTF2, INS-IGF2, INS, ASPNAT, BRAF, ENTPD5, BBOF1, SRPRB, HOOK3, COL7A1, TUBB6,
PCDH10, LCE1D, TMEM106C, PEG10, SGCE, AFG2A, TLCD2, FAR2, IRF5, ATP2C2, ZNF367, MARK4, GLUL, PHF21B, MCIDAS, BACE1, ATP11A, SNED1, PLXNB1, TMEM250, TCF3, PTPN1, TINCR, GBA2, KCNJ18,
NFYA, IL20RA, POLL, SNX21, TRPM5, RPRML, ITGB6, TUNAR, OTOS, ZNF814, RASSF10, DUS2, FNDC5, HOXD3, TMC6, RTL6, TF, CACNG3, HNRNPF, IER5L, SAT2, MUC6, IFNLR1, NUTM2E, AIFM3,
PRR35, PCP2, PPT1, SURF2, ELSPBP1, CERCAM, REX1BD, KLK14, SLC38A7, SLC39A13-AS1, ZNF860, STK25, SFRP1, RPTN, PIKFYVE, JAK3, GSTA2, NKIRAS1, LHB, GOT2, C2CD4A, MOCOS, ZNF43, CEACAM21, PRIMPOL,
CDKN2D, SYNE1, CDC42, ADORA2B, PPP6R1, BLOC1S6, TM9SF1, ABHD1, NKAIN1, RASL11B, SVOP, SNRNP25, EIF4E3, RPS2, KMT5C, PPARA, ALG3, KL, CPSF4L, LAMTOR2, CGB1, LRRC38, HECTD3, GBGT1, TMEM242,
HECTD1, VILL, USH1G, CIMIP2C, ZDHHC22, GJD2, NCAM2, ADGB, FLT3, ADAMTSL5, MYL3, MTFMT, SOX21, TMEM210, VEGFA, ADRB2, RIMS3, UFSP2, AMER3, PCED1A, PLCB2, TPSD1, PCGF1, ENDOV, FBN1,
MTMR12, KRT72, PCNT, UNC13A, PITPNM2, SMIM17, RALGAPA1, SPTLC2, PRLHR, GAST, SPON2, OR4S1, VGLL4, ALK, MOGAT1, MYO5C, UXS1, LRRC20, SELENOK, ALDH1B1, DZIP1, IL1RAPL2, MYNN, CHAMP1, CLDN5,
FAM90A7, TAF1B, CNNM4, SQSTM1, DIABLO, DUS4L-BCAP29, TBCB, PGM3, PTN, RBMY1J, CDH13, HSF4, VWCE, RAB3A, TMEM114, NLRP3, ARID3C, ROBO1, PLK2, RTP3, KDELR2, CRYBA1, ACIN1, ATP6V1E2, MRPL40,
COL11A2, MAP3K2, CYP4X1, SFTPD, QTGAL, GUCY1A2, ATIC, VGLL3, GDF5, SLC35E2B, TFF3, TAAR5, PDPK1, XKRX, LRRC8B, FOXB1, ABHD15, RASL11A, ARL3, SFXN2, CHRM1, ELOA2, ZP3, RNASE13, TKT,
NEURL1, RIPK1, SIGIRR, POPDC1, LIN9, SDF2, SC5D, SPATA13, ZNF362, CYP39A1, ZNF385A, ABCA1, COPS8, PITPNC1, KYAT1, RRS1, TLE5, AMIGO3, DOCK5, SNCG, MAG, ACAN, ZNF823, EIF5AL1, ZC3H14,
ALDH7A1, CETN3, AXL, CLEC18C, POU4F2, LRAT, NOB1, CIAO3, CHST1, CA12, ABCG4, PAFAH2, UGGT2, DUSP16, LYSMD4, ODAD2, IGF2BP3, ERH, SLC39A9, PADI1, SAGE1, PIGH, SLC9A2, TPGS1, NETO2,
BCL6B, EPHB1, LCN2, SSC4D, RNF216, TRMU, ANXA2R, IL3, MAP3K1, SPESP1, GLB1, FSCN2, FAM86B1, STK10, TMEM151A, TMEM223, BRIP1, DCAF12L2, SH3BP4, LRRC74B, UBQLN1, SLURP1, RCSD1, IPO13, UPF3A,
PRRT4, ZNF519, CD276, ADAM2, GLYR1, PSG5, RNASEH2A, GJB5, B4GALT6, MYO5A, SLC35F2, BTBD6, LOC102724428, ARHGAP17, IRX2, ACVR1, SNX4, TSPAN9, MESD, SMPD4, MOGAT2, PRSS12, LCE3B, ELOVL5, SOCS1,
SMIM44, SH2D1B, OR11L1, COL4A1, SAXO4, NOTCH3, ULK3, ACTR2, DOLK, BEGAIN, KLHDC7B, GJC2, SORBS1, SFRP2, AGPAT3, RAP1GDS1, NLGN2, LIMD2, FSCN1, ASB10, EFNA5, TOM1L2, MYH3, MPC2, CCL3L3,
PNLDC1, FAM135B, ADARB2, ST6GALNAC3, SLC35G3, DPH7, BUB3, CCDC57, TDRD7, RUNX3, DICER1, KLHL11, CLDN17, SOX10, KTI12, SLC14A1, CALU, VCF1, SMAD6, RSAD2, TSNARE1, ERLIN1, ANAPC2, HECW2, EME2,
TIMP4, APLNR, TMOD2, SPTBN1, TIGD2, PKDCC, EEFSEC, LIX1L, LARS1, NOTUM, SPATA31C2, AHCTF1, D2HGDH, PDPR, ST6GALNAC6, CD9, CCDC154, CYB5D1, PLD4, LY86, FAM169A, SLC35D3, POLR2J3, GRAMD2A, UNKL,
SPATC1, RAET1E, TRIM71, ABCC8, WBP1L, RNF38, NUDT8, ZNF487, ERVFRD-1, IL11, TCP11X1, MAFB, HOXA3, FXYD3, PRSS57, ISYNA1, CENPVL2, CLEC1A, ECI1, CARTPT, ATP5ME, ELMOD3, SLC66A2, ADORA2A, PALS2,
RPL38, CLSPN, STK4, KRTAP10-10, CCDC187, RIPK2, MAGEB2, DEFB116, F2R, SIGLEC9, MKI67, KLK11, SNX20, WEE1, KLHL1, SHC3, PRSS23, CYRIA, PAH, SPDEF, APOA1, KRT23, CT45A5, EDN2, IRAG1,
GSX1, GGTA1, SPADH, GNAL, MAGEB4, PRELID2, CYBA, BCKDK, KIF25, KRTAP7-1, DUSP3, ATG14, TRABD2B, TREM1, SKIL, BEAN1, ASPSCR1, IDH2, CCDC27, PIRT, CHRNA4, ESPN, ZDHHC9, PCMT1, LPIN1,
CHRM4, FBXW2, POU2AF3, KRT6A, MYO1E, AMN1, ECPAS, THEMIS2, LRRC3, SPTBN5, CCDC71L, TEX38, CCNYL1B, ZNF497, SMOC1, GLIPR2, TENM4, LRRC75B, TMEM132E, PPM1H, MTA3, JAKMIP3, VMAC, ZNF799, ZFAND5,
SPATA25, LRRK1, VDR, FGF18, CABP1, GNAQ, OPCML, EML1, ZNF19, SLC46A1, MX2, RETSAT, FEM1B, SEZ6L, ZNF512, VASH2, SLC25A10, ALDOB, SLC5A1, TREH, DUSP13A, CPXM1, STT3B, SLC10A7, SLC16A5,
CTCFL, FCRL5, RNF130, EDA, GPR15LG, ZNF704, PNOC, RIIAD1, SLC12A3, RELT, ITGA1, PRH1, PELO, TAS2R14, BEST1, MIPEP, ENTPD1, DUS1L, ETF1, GSTT2B, CSDC2, LDLRAD3, MCUR1, LY6G6C, CCNI,
TMEM92, CIDEA, TRIM49D2, RIPK4, TMEM170A, PPM1J, HEXIM1, SLC15A4, HSDL1, DNAAF1, PRCC, AHRR, TPSAB1, POU6F1, TRAF3, SPACDR, MTX3, THBS4, PTH1R, TALDO1, IFNGR2, CDIP1, OR2M7, CHD6, METTL8,
ZNF629, PSORS1C1, ANAPC7, SRPK1, MKRN3, METTL21A, PDIA4, MIOX, RSKR, PTPN14, PDZD11, PEX6, TIMM21, CLTB, EML5, PRKCSH, IER3IP1, TMEM53, IL17RA, ARMH1, VSIG10L, TXNDC2, UBE2L3, PRSS55, MYH10,
SERPINB1, SLC6A11, ASAP1, HCST, OTUD7A, CMTM2, CYP46A1, TUBA3C, LAMA5, TCERG1L, ST6GALNAC4, ZAP70, SERPINA2, CELA1, NT5DC2, FAM171A2, RBM12, TTYH2, NRARP, P2RX6, L1CAM, SLC26A6, SYCP2, FAM217B, RNF144B,
CNKSR1, MFSD8, TMEM52, SBNO2, MARCHF1, ADM5, CECR2, EVC, EHMT2, HNRNPC, CAMK2B, SLC9A3, CNGA1, CHTF18, POLR3K, SEC31B, HBA2, TMSB4Y, GLYAT, CTNND2, SLC75A1, PGPEP1L, RAB6A, MAP3K3, NT5C2,
RGPD1, PLAAT5, CCDC33, SUPT3H, NRN1L, HIVEP3, CD164L2, ABL1, GATA6, CRTC3, BOD1L1, OR10A6, YDJC, SPECC1L, PRKRA, PJVK, ALDH1A3, PLXDC2, S1PR4, OGA, HMX3, ADGRG6, RNF166, CTU2, MGAT4B,
CA8, LCN8, ZBED5, ALG2, FNBP1, MAGEA9B, FOXB2, SVBP, TCF7L1, GARIN5A, PEDS1, C3, ZNF521, KCNJ10, RNF212, ZNF605, CHFR, RP9, BBS9, WIF1, SLC43A1, PIGU, PRB3, MFNG, LMBR1,
MRGPRF, TMEM170B, EMILIN3, PDZK1, SPDYE1, COMTD1, ACOD1, DYNLT1, SYTL3, CDO1, CACNG6, CRACR2B, FGF17, DIP2C, ZNF786, TMCO6, PLEKHD1, CHORDC1, DERL1, BNC1, FBXL20, CWH43, NCF4, TMEM47, ELP2,
SLC39A6, ZNF668, NOTO, ANKRD62, PAEP, CIC, RBBP8NL, ESPNL, GK5, FBLL1, SLC35E4, MSANTD1, MAGOHB, B3GNT7, H2AJ, SYT12, IGFL3, RND1, COL11A1, ZNF646, SF3B5, PRODH2, GNPDA2, POGLUT1, ADAM8,
PPA1, UTRN, MED13L, IFFO2, CCL21, MYRF, HOXA6, EVPLL, MAS1L, CD300LG, AKR7L, TRIM32, PCDH1, TMEM25, CBX4, AQP12A, PRSS27, SEC13, NUPR2, HYCC1, CAPN5, KREMEN1, XPR1, PLPP1, FAXC,
MRGBP, CABLES2, THAP7, KRT8, KANK4, SDHAF1, PILRA, KCNMB3, TRABD2A, KMT2D, CARD19, ABCD1, HINFP, SLC27A2, ZAR1L, GNAI2, WDFY2, TLX3, BIK, SCARF2, ERCC6, PRRT2, HIBADH, ABHD14A, COMMD7,
SNX9, INPP5A, CHST9, PVRIG, PPP1R15B, NPAS2, BLCAP, MEA1, KCNH1, AGPAT2, VPS13D, GFOD1, AVPR1B, ELMO3, NR4A1AS, SCN4B, ANGPT2, TSPAN4, ERGIC1, CALM3, PTRH1, MAPK8IP1, ZBTB14, WNT3, HGD,
PLCD1, SPATA20, RNF149, STARD3, CDH8, ANP32B, NKX3-2, ITM2C, CYP4F2, CKB, PLSCR4, RCCD1, KRT74, LBX1, LY6G5C, TMEM129, TNNI2, PADI4, SLC27A4, RGS7, ATRN, ZNF185, CLIC2, STMP1, RCOR1,
SAFB, RERG, NUDT19, TADA3, SARS2, CUL9, FMNL3, SLC25A35, CKAP2L, FBXO36, C1QTNF8, GPR156, ADISSP, DENND5B, DRAP1, ZNF829, ZNF568, CCDC28A, RIPK3, ARID2, G6PC1, PRM2, NEK10, TSC2, PHAX,
TMEM275, CCT8L2, ELOVL7, SYNPO, TRARG1, ARHGEF17, ZDHHC15, PAX4, SMIM38, ADHFE1, DLGAP4, ZDHHC6, OR51D1, USH1C, STAC2, FAM114A2, MFAP3, RYR3, DSC3, TPK1, GRIN2C, PSMB1, ERCC3, MTMR7, ATL3,
KRTAP12-1, TP53I13, PTPN3, PALM2AKAP2, KCTD17, HOXB1, CCDC87, QKI, GREB1L, PSG7, COX6A2, RIC3, DAOA, KRTAP2-3, CCM2, TAOK3, ELAPOR1, PLD6, JMJD8, FBXL5, ZNF772, CA9, ZNF470, FOXL3, KCNS2,
SPANXA2, MED10, MTA1, INTU, CD6, LRRC8C, RNF19B, GAL3ST1, CATSPERH, CTNNAL1, TOLLIP, PSMD5, PRR19, SLC28A1, ZXDC, PGPEP1, STIMATE, STIMATE-MUSTN1, PPP3CA, B4GALT7, MIER2, HTATSF1, DCAF4L2, CDNF, ATP6V0D1,
CSMD2, FBXO17, PPP1R14A, STK39, GOSR2, UCHL5, FCER1G, TBX4, GRIN2A, SGO2, WASHC1, RHOT2, GLIS2, HAUS6, ATXN7L3, EPS8L2, DBX2, CD99L2, WEE2, DENND11, DDX51, PPP1R37, MYBBP1A, MRPL11, ING3,
ANO1, TTC6, SLC7A4, ABHD14B, NECTIN1, SYCE1, TSPAN12, ANKRD63, PIWIL1, UGT1A8, TEAD3, TMEM44, TAPBP, S1PR3, BAHD1, SPG11, AZGP1, TMEM245, S100A5, CCDC166, TP53I11, RGMA, RRP12, DUSP7, SHMT1,
CRACD, CD93, CERS6, TAFA5, GPR152, MXRA8, FNDC11, EPHA7, ST20-MTHFS, HCFC1R1, UGT1A10, DSCAM, MTCL3, SLC52A2, TSPYL4, PGAP1, NR1H3, RTN4, SPAM1, LY96, IL15RA, NT5DC4, FAM171A1, LNX2, NT5C1B-RDH14,
NODAL, BCAS1, PSD4, DPP7, CHERP, TVP23C-CDRT4, DLEU7, SVIL, HYAL3, NAA80, MARS1, CNPPD1, SH2D6, DNAH8, SLC27A6, SMAD7, CDCA3, NELFE, TRPM2, RBFOX1, TRPM3, ATP4B, SLC35D2, CELSR1, PLEKHG5,
PACSIN3, DYNLT4, SUSD1, VPS16, TFAP4, RHOBTB2, TINAGL1, GLS2, TSPY8, TSPY4, CAPN2, TSPY9, NBPF11, PRTFDC1, TMEM64, GMIP, PHETA2, DNM2, NPL, KCNH6, CREB1, LCE1B, USP5, ACOT8, ZSWIM3,
UTF1, CHGA, PLPP4, VEZT, LACRT, SH2D5, HDAC6, MAPK8IP3, SEMA3F, RAB20, HID1, YIPF1, ZNF552, RAET1G, BAIAP3, ADAMTS6, CCDC188, NRG4, RWDD1, CLEC4D, TRAF4, RALA, ZNF18, CBLN1, KRT36,
MAP3K15, PITPNM3, HCAR1, DENND5A, PNPLA6, PARP12, NOD1, LRP8, SIRPA, STEAP3, MYO7B, GPR137, PHF20, ZNF737, ADCK5, EIF2AK3, TRAPPC2L, EBPL, CPXCR1, NUDT6, CERK, RFX6, LYSET, VSIG8, KCNQ5,
LRRC45, XRN2, SLC25A34, NR5A1, ACOT9, ACSL1, FRMD1, TNFSF4, CXCL1, UBXN10, CYB5R1, SLC16A1, HCRTR1, CASP6, ADIRF, LINC02762, SLC33A1, FBXW4, KPNA4, AMHR2, DNAJA2, AKAP10, KRTAP19-2, MAP9, FAIM,
ZNF57, SHD, LRP5, DNAAF10, PEPD, GID4, ATPAF2, MICALL2, IFT122, LTO1, EIF4A1, CD300C, LHCGR, METTL24, GLOD4, MRM3, AFDN, MYZAP, RHCG, LOXHD1, AVPR1A, MTARC1, KDM6A, FAM78B, CLPX,
DDI2, LPAR2, TNS3, NRXN2, HJURP, SLC25A2, STX1B, NCOA3, ASB6, KLC3, LHX3, SIGLEC11, STK33, NOP9, DOCK8, DKK4, NAF1, PASD1, TARM1, B4GALT4, CYP26C1, PTPRR, ZNF444, SHROOM2, CEP20,
NT5C1A, H3-3B, FAM180A, RALB, SNX17, USP28, RASA2, KCNB1, TEX29, C1D, CARMIL1, ALAS1, ABCC12, LY6G6F, TUBA3E, MED4, TMEM276-ZFTRAF1, AKR1C1, BPIFB4, PRR29, KRABD1, ISOC2, COL8A2, NUP133, FTH1,
IGFBP1, HEATR9, XYLT1, BAD, DEFB135, NOX5, EPHB4, FBXL16, NHP2, MIF4GD, SPEGNB, EEF1AKMT4-ECE2, EEF1AKMT4, DCXR, IGFBPL1, COX6A1, ORMDL3, CFAP96, RMI2, RAB4A-AS1, RHBDD3, CRELD2, KCNN4, FAM124B, CD99,
B4GALNT3, MLNR, SMIM32, RARG, UBE4A, TSEN15, IFRD1, CCL3, PLEKHN1, SLC2A8, CARD11, NCOA6, DESI2, MRPS33, SPATA31E1, CLINT1, NAGA, TCF20, SHMT2, LRRC73, SPPL2A, C1QL3, SLC12A6, DAPK3, ANKRD49

Gene set: ZNF331
zinc finger protein 331. This gene encodes a zinc finger protein containing a KRAB (Kruppel-associated box) domain found in transcriptional repressors. A pseudogene of this gene is located on chromosome 17. Multiple alternatively spliced variants, encoding the same protein, have been identified. [provided by RefSeq, Dec 2011] (NCBI Entrez Gene Database, 55422)
Link: https://ncbi.nlm.nih.gov/gene/55422
